Organism: Xenopus tropicalis
Source: Gene Ontology annotations
Aspect: cellular component
Evidence codes: IBA biological aspect of ancestor

Genes annotated directly (1):
- c2cd2l (C2CD2-like): colocalizes with, IBA

GO term: cytoplasmic side of apical plasma membrane
The leaflet of the apical region of the plasma membrane that faces the cytoplasm, including any protein embedded in, attached to, or peripherally associated with it.
Identifier: GO:0098592
Parent terms: is a cytoplasmic side of plasma membrane; part of apical plasma membrane
